polysomal ribosome (GO:0042788)
Mus musculus, miEAA, GO Annotations indirect mature

microRNAs (41):
mmu-miR-20b-5p, mmu-miR-687, mmu-miR-297a-5p, mmu-miR-9-5p, mmu-miR-329-3p, mmu-miR-448-5p, mmu-miR-17-5p, mmu-miR-10b-5p, mmu-miR-5101, mmu-miR-412-5p, mmu-miR-3089-5p, mmu-miR-669f-3p, mmu-miR-466i-3p, mmu-miR-532-3p, mmu-miR-20a-5p, mmu-miR-694, mmu-miR-711, mmu-miR-1894-5p, mmu-miR-410-3p, mmu-miR-881-3p, mmu-miR-93-5p, mmu-miR-344e-3p, mmu-miR-106a-5p, mmu-miR-10a-5p, mmu-miR-875-5p,
mmu-miR-375-3p, mmu-miR-340-5p, mmu-miR-703, mmu-miR-350-3p, mmu-miR-15a-5p, mmu-miR-106b-5p, mmu-miR-344d-3p, mmu-miR-362-3p, mmu-miR-568, mmu-miR-466f-3p, mmu-miR-1199-5p, mmu-miR-141-3p, mmu-miR-1927, mmu-miR-181a-5p, mmu-miR-1195, mmu-miR-194-5p
